SIAH3 (Homo sapiens): relations recorded in curated interaction databases

SIAH3 interacts with KRTAP6-2 (IntAct/BioGRID) [PMID 32296183]; PINK1 (BioGRID) [PMID 36307912]; PRKN (BioGRID) [PMID 35256949]; SIAH1 (BioGRID) [PMID 36307912]; SIAH2 (BioGRID) [PMID 36307912].